# 16778185-Table1

Organism: Homo sapiens
Source: Harmonizome dataset GeneSigDB Published Gene Signatures
Set type: PubMedID
Association: gene-PubMedID associations by PubMedID of publication reporting gene signature
Measurement: association by data aggregation

Genes (107):
- SMTNL2 (smoothelin like 2)
- LMX1A (LIM homeobox transcription factor 1 alpha)
- PAX9 (paired box 9)
- GPM6A (glycoprotein M6A)
- ERBB4 (erb-b2 receptor tyrosine kinase 4)
- AKAP12 (A-kinase anchoring protein 12)
- NKX6-1 (NK6 homeobox 1)
- CFP (complement factor properdin)
- FNBP1 (formin binding protein 1)
- EPHA10 (EPH receptor A10)
- TIRAP (TIR domain containing adaptor protein)
- PCDH8 (protocadherin 8)
- VSTM2A (V-set and transmembrane domain containing 2A)
- GP5 (glycoprotein V platelet)
- FADS3 (fatty acid desaturase 3)
- FOXF1 (forkhead box F1)
- DLEC1 (DLEC1 cilia and flagella associated protein)
- OTP (orthopedia homeobox)
- SETBP1 (SET binding protein 1)
- KCNT2 (potassium sodium-activated channel subfamily T member 2)
- SYNJ2 (synaptojanin 2)
- BCAT2 (branched chain amino acid transaminase 2)
- PCDH19 (protocadherin 19)
- ZNF516 (zinc finger protein 516)
- FOXA1 (forkhead box A1)
- ZNF583 (zinc finger protein 583)
- FGF12 (fibroblast growth factor 12)
- SIAH3 (siah E3 ubiquitin protein ligase family member 3)
- FARP1 (FERM, ARH/RhoGEF and pleckstrin domain protein 1)
- GGH (gamma-glutamyl hydrolase)
- ZNF565 (zinc finger protein 565)
- DUOX2 (dual oxidase 2)
- EPAS1 (endothelial PAS domain protein 1)
- ERAS (ES cell expressed Ras)
- BMERB1 (bMERB domain containing 1)
- PCDHGB1 (protocadherin gamma subfamily B, 1)
- FEZF2 (FEZ family zinc finger 2)
- PDE4B (phosphodiesterase 4B)
- SHH (sonic hedgehog signaling molecule)
- TMEM196 (transmembrane protein 196)
- SCG3 (secretogranin III)
- RAB38 (RAB38, member RAS oncogene family)
- NT5C1A (5'-nucleotidase, cytosolic IA)
- DLX3 (distal-less homeobox 3)
- ONECUT1 (one cut homeobox 1)
- ZNF229 (zinc finger protein 229)
- PLA2G7 (phospholipase A2 group VII)
- CR2 (complement C3d receptor 2)
- ZFP36L1 (ZFP36 like 1 zinc finger CCCH-type)
- ZFP37 (ZFP37 zinc finger protein)
- GDNF (glial cell derived neurotrophic factor)
- HOXD10 (homeobox D10)
- ZNF629 (zinc finger protein 629)
- GSX2 (GS homeobox 2)
- DCC (DCC netrin 1 receptor)
- MPDZ (multiple PDZ domain crumbs cell polarity complex component)
- ZNF610 (zinc finger protein 610)
- SHC4 (SHC adaptor protein 4)
- TFAP2A (transcription factor AP-2 alpha)
- RAB3C (RAB3C, member RAS oncogene family)
- RUNDC3B (RUN domain containing 3B)
- TFAP2C (transcription factor AP-2 gamma)
- ISLR2 (immunoglobulin superfamily containing leucine rich repeat 2)
- COQ5 (coenzyme Q5, methyltransferase)
- PLD5 (phospholipase D family member 5)
- HCRTR2 (hypocretin receptor 2)
- CYP1B1 (cytochrome P450 family 1 subfamily B member 1)
- TMEM39A (transmembrane protein 39A)
- BMP4 (bone morphogenetic protein 4)
- JUN (Jun proto-oncogene, AP-1 transcription factor subunit)
- CHODL (chondrolectin)
- HCN4 (hyperpolarization activated cyclic nucleotide gated potassium channel 4)
- COL14A1 (collagen type XIV alpha 1 chain)
- MLF1 (myeloid leukemia factor 1)
- ZNF483 (zinc finger protein 483)
- HNF1B (HNF1 homeobox B)
- LBX1 (ladybird homeobox 1)
- LHX4 (LIM homeobox 4)
- SLITRK3 (SLIT and NTRK like family member 3)
- CYP27B1 (cytochrome P450 family 27 subfamily B member 1)
- DMRT2 (doublesex and mab-3 related transcription factor 2)
- H4C13 (H4 clustered histone 13)
- RGMA (repulsive guidance molecule BMP co-receptor a)
- RAX (retina and anterior neural fold homeobox)
- SYBU (syntabulin)
- RPP30 (ribonuclease P/MRP subunit p30)
- SOX9 (SRY-box transcription factor 9)
- KCNAB1 (potassium voltage-gated channel subfamily A regulatory beta subunit 1)
- ELAVL2 (ELAV like RNA binding protein 2)
- CAVIN2 (caveolae associated protein 2)
- KLF11 (KLF transcription factor 11)
- CXCL5 (C-X-C motif chemokine ligand 5)
- MAFB (MAF bZIP transcription factor B)
- MYOD1 (myogenic differentiation 1)
- LHX9 (LIM homeobox 9)
- BRINP2 (BMP/retinoic acid inducible neural specific 2)
- TMEM51-AS1 (TMEM51 antisense RNA 1)
- NTN4 (netrin 4)
- NKX2-3 (NK2 homeobox 3)
- ZNF215 (zinc finger protein 215)
- HELT (helt bHLH transcription factor)
- FOXD2 (forkhead box D2)
- MINAR1 (membrane integral NOTCH2 associated receptor 1)
- IRX1 (iroquois homeobox 1)
- CNN1 (calponin 1)
- SP5 (Sp5 transcription factor)
- KLF5 (KLF transcription factor 5)

Study: PMID:16778185
Link: http://genesigdb.org/genesigdb/signaturedetail.jsp?signatureId=16778185-Table1
